eye photoreceptor cell
Danio rerio, FishEnrichr library Phenotype GeneRIF Predicted zscore

Set type: genes predicted for the term from their co-expression with genes already linked to it

Genes (49):
smad7, drc4, rab6a, elovl4b, opn4.1, piwil1, nr5a1a, tnpo2a, bbs7, rho, urb2, cdc14aa, dock1, fosl2, rhol, clcn2b, mylipa, brca2, inaa, nme2a, hs3st3l, sass6, gatd3l, opn1lw1, mtf1,
gja10b, irag2, st14a, sema6d, reep6, prnpa, ahi1, sycp1, kif17, nrl, zdhhc16a, scube1, mul2, ndrg1b, egfra, dnaaf11, abrab, chrna6, opn1sw2, aspm, gcgrb, marchf8, slc25a25a, ahctf1
